Organism: Danio rerio
Source: ZFIN single-gene phenotypes, by affected structure or process
Aspect: zebrafish anatomy

Genes whose perturbation gives this phenotype (1):
- chmp1a (charged multivesicular body protein 1A): (decreased size) WT + MO1-chmp1a ZDB-PUB-121012-1

Further genes annotated to more specific terms (1):
arl13b

Phenotype: molecular layer valvula cerebelli
Portion of tissue which is part of the valvula cerebelli and contains neuronal cell bodies.
Identifier: ZFA:0000913
Parent terms: is a anatomical entity; is a portion of tissue; part of valvula cerebelli
Child terms with annotated genes: parallel fiber (1)
